# GOBP_INTERLEUKIN_17A_MEDIATED_SIGNALING_PATHWAY

Organism: Mus musculus
Source: MSigDB 2026.2.Mm, GO biological process

interleukin-17A-mediated signaling pathway

Members (7):
Map3k7, Il17ra, Traf3ip2, Traf6, Il17a, Il17rc, Usp25

Exact source: GO:0038173
